Organism: Mus musculus
Source: MSigDB 2026.2.Mm, Reactome pathways

Members (46):
- Csnk2a1 (casein kinase 2, alpha 1 polypeptide)
- Psma4 (proteasome subunit alpha 4)
- Psmc6 (proteasome (prosome, macropain) 26S subunit, ATPase, 6)
- Cd274 (CD274 antigen)
- Psmd6 (proteasome (prosome, macropain) 26S subunit, non-ATPase, 6)
- Psma2 (proteasome subunit alpha 2)
- Cdk4 (cyclin dependent kinase 4)
- Psmb5 (proteasome (prosome, macropain) subunit, beta type 5)
- Psmb2 (proteasome (prosome, macropain) subunit, beta type 2)
- Ubc (ubiquitin C)
- Rbx1 (ring-box 1)
- Psmb6 (proteasome (prosome, macropain) subunit, beta type 6)
- Psmc5 (protease (prosome, macropain) 26S subunit, ATPase 5)
- Ubb (ubiquitin B)
- Psmd11 (proteasome (prosome, macropain) 26S subunit, non-ATPase, 11)
- Psmb1 (proteasome (prosome, macropain) subunit, beta type 1)
- Csnk2b (casein kinase 2, beta polypeptide)
- Spop (speckle-type BTB/POZ protein)
- Psmd8 (proteasome (prosome, macropain) 26S subunit, non-ATPase, 8)
- Uba52rt (ubiquitin A-52 residue ribosomal protein fusion product 1, retrotransposed)
- Psmd12 (proteasome (prosome, macropain) 26S subunit, non-ATPase, 12)
- Psmd2 (proteasome (prosome, macropain) 26S subunit, non-ATPase, 2)
- Psma3 (proteasome subunit alpha 3)
- Rps27a (ribosomal protein S27A)
- Adrm1 (adhesion regulating molecule 1 26S proteasome ubiquitin receptor)
- Psmd14 (proteasome (prosome, macropain) 26S subunit, non-ATPase, 14)
- Psmb7 (proteasome (prosome, macropain) subunit, beta type 7)
- Psmc4 (proteasome (prosome, macropain) 26S subunit, ATPase, 4)
- Psma6 (proteasome subunit alpha 6)
- Uba52 (ubiquitin A-52 residue ribosomal protein fusion product 1)
- Psmd7 (proteasome (prosome, macropain) 26S subunit, non-ATPase, 7)
- Psma1 (proteasome subunit alpha 1)
- Psmc2 (proteasome (prosome, macropain) 26S subunit, ATPase 2)
- Psmd1 (proteasome (prosome, macropain) 26S subunit, non-ATPase, 1)
- Psmc1 (protease (prosome, macropain) 26S subunit, ATPase 1)
- Psma7 (proteasome subunit alpha 7)
- Psmd13 (proteasome (prosome, macropain) 26S subunit, non-ATPase, 13)
- Ccnd1 (cyclin D1)
- Psmb3 (proteasome (prosome, macropain) subunit, beta type 3)
- Psmb4 (proteasome (prosome, macropain) subunit, beta type 4)
- Cul3 (cullin 3)
- Ywhag (tyrosine 3-monooxygenase/tryptophan 5-monooxygenase activation protein, gamma polypeptide)
- Psmd3 (proteasome (prosome, macropain) 26S subunit, non-ATPase, 3)
- Csnk2a2 (casein kinase 2, alpha prime polypeptide)
- Psmc3 (proteasome (prosome, macropain) 26S subunit, ATPase 3)
- Psma5 (proteasome subunit alpha 5)

Set: REACTOME_SPOP_MEDIATED_PROTEASOMAL_DEGRADATION_OF_PD_L1_CD274
SPOP-mediated proteasomal degradation of PD-L1(CD274)
Exact source: R-MMU-9929491
